# TNFRSF13B

Organism: Homo sapiens
Source: Harmonizome dataset Pathway Commons Protein-Protein Interactions
Set type: interacting protein
Association: protein-protein associations from low-throughput or high-throughput protein-protein interaction data
Measurement: association by data aggregation

tumor necrosis factor receptor superfamily, member 13B. The protein encoded by this gene is a lymphocyte-specific member of the tumor necrosis factor (TNF) receptor superfamily. It interacts with calcium-modulator and cyclophilin ligand (CAML). The protein induces activation of the transcription factors NFAT, AP1, and NF-kappa-B and plays a crucial role in humoral immunity by interacting with a TNF ligand. This gene is located within the Smith-Magenis syndrome region on chromosome 17. [provided by RefSeq, Jul 2008] (NCBI Entrez Gene Database, 23495)

Genes (10):
TRAF2 IRAK1 MYD88 TRAF6 TRAF3 CAMLG TRAF5 IRAK4 TNFSF13B TNFSF13

Link: http://www.ncbi.nlm.nih.gov/gene/23495
